Transcription factor: FOXL1 (forkhead box L1)
Species: Homo sapiens
Database: ChEA3, ARCHS4 co-expression library
Content: the 300 genes whose expression follows the factor's most closely across public RNA-seq samples

Co-expressed genes (300):
FOXF1, FOXD1, PXDN, ZNF469, CKAP4, GAS6, COL6A3, LGALS1, ITGB1, CHRM2, LOXL2, VEGFC, TRPA1, CAVIN1, NT5E, TRNP1, GALNT5, EFEMP2, CD248, TMEM158, SYDE1, UACA, TPM4, COL6A1, FOXC2,
EXT1, PDE5A, EHD2, CCND1, CALU, NID2, PALM2AKAP2, VIM, DKK3, COL6A2, ACTN1, LTBP1, MYOF, CAPN2, GREM1, MRGPRF, TRAM2, COL1A1, FGF5, LOXL1, QSOX1, FN1, NIBAN2, RAI14, CREB3L1,
WNT5B, FKBP10, LRRC17, ARSJ, VASN, FRMD6, MYLK, GPX8, COL12A1, MXRA8, PARVA, EMILIN1, BDKRB2, SERPINH1, PCDHGB5, BDKRB1, TRHDE, CRIM1, LPAR1, FSTL1, IGFBP5, CHPF2, TNFRSF10D, P3H3, ADAM9,
LOX, PLOD1, JCAD, MICAL2, SEPTIN11, LAMC1, GPC1, SCARF2, FBN1, MFGE8, CLMP, TIMP2, TUBB6, CALD1, CD151, APCDD1L, TAGLN, SH3BP4, MYL9, TPM2, CCDC68, MYO1C, KIRREL1, ITGA2, ASPH,
BCAR1, MYH9, MRC2, CLIC4, AMOTL2, PDGFRB, DLC1, DDR2, COL4A2, TWSG1, TGFB1I1, PAMR1, LTBP2, CTHRC1, KDELR3, MMP14, AFAP1, SEC61A1, CAV1, LAMB1, TGFBI, SHC1, PCDH18, CD59, FLNC,
HDLBP, ADGRA2, F2R, SLC12A4, GPR176, IRS1, TOR4A, COL1A2, CAVIN3, ITGB5, MARVELD1, RRBP1, FAM114A1, RAB11FIP5, GNG12, OSMR, PDLIM7, TRIO, ECE1, FLNA, IKBIP, GALNT2, PCOLCE, RHBDF1, TEAD1,
KANK2, EVC, INHBA, SNAI2, PLAT, TIMP1, SMAD3, SMURF2, LASP1, RHOC, ARHGAP23, IGFBP4, IGFBP7, VCL, SMTN, WDR1, FOSL1, HOXB6, RRAS, LMO7, RCN3, MYL6, LARP6, TSPAN4, MMP2,
GALNT10, CDH11, COL5A1, CCN1, ITGA5, PLAU, COL4A1, TNFRSF12A, ADAMTS1, CCN2, SCARA3, INF2, HRAS, MGAT4B, SDF4, TMTC1, ITGA3, HOXB5, WNT5A, RCN1, COL13A1, IL11, BMP1, EVA1B, STC2,
PLIN3, ALCAM, NTN4, PVR, LAMB2, HEG1, EPHA2, TAX1BP3, IGFBP6, SH3PXD2A, TBX3, WLS, DAPK3, FHL2, ADAMTS12, LRRC59, MXRA7, MCFD2, ZC3H7B, PALLD, FZD2, THY1, TLN1, NEXN, TSLIG3A,
KDELR2, ACTN4, ECM1, SPARC, PRSS23, CSRP1, COL7A1, CDC42BPB, PHLDA2, NDST1, TBC1D2, ITPRIPL2, MARCHF4, WNT16, RIN1, IFNWP19, SNX18, ATP2B4, SERPINE1, TCF21, TWIST2, COL5A2, SLC20A1, MPRIP, ARHGEF17,
HMGA2, DRAP1, ATP8B1, SPATS2L, TWIST1, POFUT2, ABLIM3, RTN4, SLC39A7, ABL1, TRIOBP, SLC16A3, ITGA1, ERGIC1, LATS2, NR2F2, PKM, PHLDA3, LAYN, PTPRK, CORO1C, ABCC1, SMPD1, ACO1, FERMT2,
CNOT12, RECK, RBMS2, P4HB, LMAN1, TMEM184B, ANTXR1, CDC50A, CDC42EP3, PLCD3, YKT6, ANTXR2, LMNA, MAP4, SEMA7A, MVP, THBS1, PPP1R14B, PLEC, MTND5P28, STEAP3, THSD4, DAP, LAMP1, FBLIM1
